# Asymmetry of intraocular pressure

Organism: Homo sapiens
Source: Human Phenotype Ontology gene annotations

A difference in the amount of intraocular pressure in the right and left eye.

Genes with this phenotype in their diseases (1):
- LOXL1 (lysyl oxidase like 1): exfoliation syndrome (OMIM:177650)

Further genes annotated to more specific terms (35):
ADAMTS17, ASB10, ASPH, C1QTNF5, CHST14, COL18A1, COL2A1, COL8A2, CYP1B1, DSE, EFEMP1, FAS, FN1, FOXE3, GLIS3, GRHL2, HGD, HLA-A, HLA-DRB1, HMX1, LMX1B, LTBP2, MYOC, NFIA, NOS3,
OVOL2, PITX3, PRSS56, PTPN22, PXDN, RDH8, SLC39A14, TEK, VSX1, ZEB1

Identifier: HP:0012633
Parent terms: is a Abnormal intraocular pressure
Child terms with annotated genes: Ocular hypertension (35)
